Relations of Homo sapiens ACBD3 in curated interaction databases, through Pathway Commons

ACBD3 interacts with ACACA (BioGRID) [PMID 35831314]; ACTR1A (BioGRID) [PMID 35831314]; ADSL (BioGRID) [PMID 27684187]; AKAP12 (BioGRID) [PMID 35831314]; ALG6 (IntAct) [PMID 23572552]; ALK (IntAct/BioGRID) [PMID 35384245]; ARF6 (BioGRID) [PMID 34079125]; ARFGEF1 (BioGRID) [PMID 35831314]; ARMC5 (BioGRID) [PMID 35687106]; ATG9A (BioGRID) [PMID 34369648]; ATP2A1 (BioGRID) [PMID 34079125]; AXL (IntAct/BioGRID) [PMID 35384245]; B3GAT1 (BioGRID) [PMID 34079125]; BAP1 (BioGRID) [PMID 35446349]; BCAP31 (BioGRID) [PMID 34079125]; BCKDHA (IntAct) [PMID 23572552]; BCKDHB (IntAct) [PMID 23572552]; BET1 (IntAct/BioGRID) [PMID 29568061]; BLZF1 (IntAct) [PMID 23572552]; C11orf52 (BioGRID) [PMID 34079125]; CACNG3 (BioGRID) [PMID 33961781]; CANX (IntAct/BioGRID) [PMID 29568061]; CAV1 (BioGRID) [PMID 34079125]; CCDC6 (BioGRID) [PMID 35384245]; CCNF (BioGRID) [PMID 36114006].
ACBD3 interacts with CD274 (BioGRID) [PMID 32941674]; CDC42 (BioGRID) [PMID 31871319]; CDH1 (BioGRID) [PMID 25468996]; CFTR (IntAct) [PMID 36012204]; CHD4 (BioGRID) [PMID 35831314]; CKAP4 (BioGRID) [PMID 34079125]; CLEC4D (BioGRID) [PMID 34709727]; CNOT9 (BioGRID) [PMID 29395067]; COPB2 (BioGRID) [PMID 35831314]; COPS5 (BioGRID) [PMID 31950832]; CPVL (IntAct) [PMID 23572552]; CUL3 (IntAct/BioGRID) [PMID 21145461, 22863883]; CXADR (BioGRID) [PMID 34079125]; DARS2 (IntAct) [PMID 23572552]; DBNL (BioGRID) [PMID 35831314]; DCTN1 (BioGRID) [PMID 35831314]; DCTN2 (BioGRID) [PMID 35831314]; DCTN5 (BioGRID) [PMID 35831314]; DDX23 (BioGRID) [PMID 35831314]; DERL1 (BioGRID) [PMID 34079125]; DLD (IntAct/BioGRID) [PMID 29128334]; DLST (IntAct) [PMID 23572552]; DNAJC1 (BioGRID) [PMID 33957083]; DNAJC25 (BioGRID) [PMID 33957083]; DNAJC6 (BioGRID) [PMID 28675297].
ACBD3 interacts with DPY19L1 (IntAct) [PMID 23572552]; DUS3L (BioGRID) [PMID 22863883]; EBAG9 (BioGRID) [PMID 34079125]; EFTUD2 (BioGRID) [PMID 22863883, 28515276]; EGFR (IntAct/BioGRID) [PMID 35384245]; ELAVL1 (BioGRID) [PMID 19322201]; ELOVL5 (BioGRID) [PMID 34079125]; ELP1 (BioGRID) [PMID 35831314]; EMD (BioGRID) [PMID 34079125]; EPHA2 (IntAct/BioGRID) [PMID 35384245]; EPHA3 (IntAct/BioGRID) [PMID 35384245]; EPHA4 (IntAct/BioGRID) [PMID 35384245]; EPHA5 (IntAct/BioGRID) [PMID 35384245]; EPHA7 (IntAct/BioGRID) [PMID 35384245]; EPHA8 (IntAct/BioGRID) [PMID 35384245]; EPHB2 (IntAct/BioGRID) [PMID 35384245]; EPHB6 (IntAct/BioGRID) [PMID 35384245]; ERBB2 (IntAct/BioGRID) [PMID 35384245]; ERGIC1 (BioGRID) [PMID 34079125]; ERGIC2 (BioGRID) [PMID 34079125]; ERRFI1 (BioGRID) [PMID 20351267]; EVC2 (IntAct/BioGRID) [PMID 26638075]; FAM20C (BioGRID) [PMID 32149426]; FGFR1 (IntAct/BioGRID) [PMID 35384245]; FGFR2 (IntAct/BioGRID) [PMID 35384245].
ACBD3 interacts with FGFR3 (IntAct/BioGRID) [PMID 35384245]; FGFR4 (IntAct/BioGRID) [PMID 35384245]; FIS1 (BioGRID) [PMID 32877691]; FKBP8 (BioGRID) [PMID 32877691]; FLII (BioGRID) [PMID 35831314]; FLT4 (IntAct/BioGRID) [PMID 35384245]; FURIN (BioGRID) [PMID 34709727]; G3BP1 (BioGRID) [PMID 35831314]; GANAB (BioGRID) [PMID 35831314]; GIGYF2 (BioGRID) [PMID 35831314]; GJA1 (BioGRID) [PMID 34079125]; GJD3 (BioGRID) [PMID 34079125]; GNS (BioGRID) [PMID 35831314]; GOLGA3 (IntAct) [PMID 17711851]; GOLGB1 (IntAct/BioGRID/HPRD) [PMID 11590181, 23572552]; GORASP1 (BioGRID) [PMID 34079125]; GORASP2 (BioGRID) [PMID 22863883]; GPR183 (BioGRID) [PMID 33961781]; GTF2E1 (BioGRID) [PMID 22863883]; HARS1 (BioGRID) [PMID 22863883]; HMGB1 (IntAct/BioGRID) [PMID 29721183]; HNRNPU (BioGRID) [PMID 35831314]; HSCB (IntAct) [PMID 24606901]; HSD17B11 (BioGRID) [PMID 34079125]; HSD3B7 (BioGRID) [PMID 34079125].
ACBD3 interacts with HSPA4 (BioGRID) [PMID 35831314]; IFITM1 (BioGRID) [PMID 34709727]; IFITM3 (BioGRID) [PMID 34709727]; IGF1R (IntAct/BioGRID) [PMID 35384245]; KDM2B (BioGRID) [PMID 26344197]; KIDINS220 (IntAct) [PMID 23572552]; KIF14 (BioGRID) [PMID 31586073]; KPNA2 (BioGRID) [PMID 35831314]; KRAS (BioGRID) [PMID 34079125]; LAMP1 (IntAct/BioGRID) [PMID 29568061, 34079125]; LAMP2 (BioGRID) [PMID 34079125]; LAMP3 (BioGRID) [PMID 34079125]; LAMTOR1 (BioGRID) [PMID 34079125]; LCK (BioGRID) [PMID 34079125]; LMAN1 (BioGRID) [PMID 34079125]; LMBR1L (BioGRID) [PMID 31073040]; LNPK (BioGRID) [PMID 34079125]; LRFN4 (IntAct/BioGRID) [PMID 28514442, 33961781]; LRRC59 (BioGRID) [PMID 34079125]; LTK (IntAct/BioGRID) [PMID 35384245]; MARCKS (BioGRID) [PMID 34079125]; MATR3 (BioGRID) [PMID 35831314]; MCM2 (BioGRID) [PMID 35831314]; MCM4 (BioGRID) [PMID 35831314]; MCM6 (BioGRID) [PMID 35831314].
ACBD3 interacts with MCM7 (BioGRID) [PMID 35831314]; METTL14 (BioGRID) [PMID 36597993]; MTCH2 (BioGRID) [PMID 32877691]; MTNAP1 (BioGRID) [PMID 32877691]; MUSK (IntAct/BioGRID) [PMID 35384245]; MYH10 (BioGRID) [PMID 35831314]; MYH9 (BioGRID) [PMID 35831314]; NAA40 (BioGRID) [PMID 33916271]; NASP (BioGRID) [PMID 35831314]; NCAPD2 (BioGRID) [PMID 35831314]; NCAPG (BioGRID) [PMID 35831314]; NCAPH (BioGRID) [PMID 35831314]; NRIP1 (IntAct) [PMID 35914814]; NRP1 (BioGRID) [PMID 34709727]; NTRK1 (IntAct/BioGRID) [PMID 25921289, 35384245]; NTRK2 (IntAct/BioGRID) [PMID 35384245]; NTRK3 (IntAct/BioGRID) [PMID 35384245]; NUP155 (BioGRID) [PMID 34079125]; NUP35 (BioGRID) [PMID 24927568, 32344865]; OCIAD1 (BioGRID) [PMID 32877691]; OCLN (BioGRID) [PMID 34079125]; OTULINL (BioGRID) [PMID 31056421]; PA2G4 (IntAct) [PMID 23572552]; PANX1 (BioGRID) [PMID 34079125]; PCM1 (BioGRID) [PMID 35384245].
ACBD3 interacts with PCNA (IntAct) [PMID 26030842]; PDCD6 (IntAct) [PMID 23572552]; PDGFRB (IntAct/BioGRID) [PMID 35384245]; PEF1 (IntAct) [PMID 23572552]; PEX14 (BioGRID) [PMID 34079125]; PI4KB (IntAct) [PMID 22124328, 23572552]; PIP4P1 (IntAct) [PMID 23572552]; PKN2 (BioGRID) [PMID 26344197]; PLEKHA2 (BioGRID) [PMID 33961781]; PLEKHA4 (BioGRID) [PMID 31091453]; PLGRKT (IntAct) [PMID 29568061]; PMAIP1 (BioGRID) [PMID 32913203]; POC5 (IntAct) [PMID 30845169]; PPIE (BioGRID) [PMID 26186194, 33961781]; PPM1E (BioGRID) [PMID 35831314]; PPM1H (IntAct) [PMID 23572552]; PPP2R2A (BioGRID) [PMID 35831314]; PPP4R1 (BioGRID) [PMID 35831314]; PPP4R3A (BioGRID) [PMID 35831314]; PRKAR2A (BioGRID) [PMID 35831314]; PRKCI (BioGRID) [PMID 35831314]; PRKN (BioGRID) [PMID 35256949, 35509820]; PSMA1 (BioGRID) [PMID 35831314]; PSMC3 (BioGRID) [PMID 35831314]; PSMC6 (BioGRID) [PMID 35831314].
ACBD3 interacts with PSMD1 (BioGRID) [PMID 35831314]; PTPN1 (BioGRID) [PMID 32877691]; PTPN11 (IntAct) [PMID 35384245]; PTRH2 (BioGRID) [PMID 29568061]; PXMP2 (BioGRID) [PMID 34079125]; RAB11A (BioGRID) [PMID 34079125, 37232246]; RAB25 (BioGRID) [PMID 37232246]; RAB2A (BioGRID) [PMID 34079125]; RAB35 (BioGRID) [PMID 34079125]; RAB3B (BioGRID) [PMID 34079125]; RAB4A (BioGRID) [PMID 34079125, 37232246]; RAB5A (BioGRID) [PMID 34079125]; RAB5C (BioGRID) [PMID 34079125]; RAB7A (BioGRID) [PMID 34432599]; RAB9A (IntAct/BioGRID) [PMID 29568061, 34079125]; RAC2 (BioGRID) [PMID 31871319]; RAC3 (BioGRID) [PMID 31871319]; RECQL4 (BioGRID) [PMID 29229926]; REEP5 (BioGRID) [PMID 34079125]; RET (IntAct/BioGRID) [PMID 35384245]; RHBDD1 (BioGRID) [PMID 31177093]; RHBDF2 (BioGRID) [PMID 31177093]; RHOA (BioGRID) [PMID 31871319]; RHOF (BioGRID) [PMID 31871319]; RHOG (BioGRID) [PMID 31871319].
ACBD3 interacts with RHOH (BioGRID) [PMID 31871319]; RHOQ (BioGRID) [PMID 31871319]; RMDN3 (BioGRID) [PMID 32877691]; RND1 (BioGRID) [PMID 31871319]; RND2 (BioGRID) [PMID 31871319]; RNF43 (BioGRID) [PMID 34702444]; ROR1 (IntAct/BioGRID) [PMID 35384245]; ROR2 (IntAct/BioGRID) [PMID 35384245]; RPN1 (BioGRID) [PMID 34079125]; RPN2 (BioGRID) [PMID 34079125]; RPUSD2 (BioGRID) [PMID 22863883]; RYK (IntAct/BioGRID) [PMID 35384245]; SARS1 (BioGRID) [PMID 22863883]; SEC61B (BioGRID) [PMID 32788342, 34079125, 35271311]; SEC62 (BioGRID) [PMID 34079125]; SF3B2 (BioGRID) [PMID 35831314]; SLC25A46 (BioGRID) [PMID 32877691]; SLC35A1 (BioGRID) [PMID 26186194, 33961781]; SLC4A1AP (BioGRID) [PMID 35831314]; SMC4 (BioGRID) [PMID 35831314]; SMURF2 (IntAct/BioGRID/HPRD) [PMID 15231748]; SNF8 (BioGRID) [PMID 22863883]; SOCS2 (BioGRID) [PMID 28883622]; SPAG9 (BioGRID) [PMID 35831314]; SRI (IntAct) [PMID 23572552].
ACBD3 interacts with SRPK1 (BioGRID) [PMID 35831314]; SRRT (BioGRID) [PMID 35831314]; SRSF2 (BioGRID) [PMID 26344197]; SSR1 (BioGRID) [PMID 34079125]; ST7 (BioGRID) [PMID 29395067]; STEAP3 (IntAct) [PMID 23572552]; STIM1 (BioGRID) [PMID 34079125]; STIP1 (BioGRID) [PMID 33239621]; STK26 (BioGRID) [PMID 35831314]; STX4 (BioGRID) [PMID 34079125]; STX6 (BioGRID) [PMID 34079125]; STX7 (BioGRID) [PMID 34079125]; STYK1 (IntAct/BioGRID) [PMID 35384245]; SYVN1 (BioGRID) [PMID 31056421]; TAF6 (BioGRID) [PMID 35831314]; TBC1D22A (IntAct/BioGRID) [PMID 23572552, 26186194, 28514442, 33961781]; TBC1D22B (IntAct/BioGRID) [PMID 23572552, 28514442, 33961781]; TBCD (BioGRID) [PMID 22863883]; TGOLN2 (IntAct/BioGRID) [PMID 22124328, 29568061]; TJP2 (BioGRID) [PMID 35831314]; TMEM17 (IntAct/BioGRID) [PMID 26638075]; TMEM216 (IntAct/BioGRID) [PMID 26638075]; TMPO (BioGRID) [PMID 34079125]; TMT1A (BioGRID) [PMID 34079125]; TOMM20 (IntAct/BioGRID) [PMID 29568061].
ACBD3 interacts with TP53 (BioGRID) [PMID 32807901]; TRIM67 (BioGRID) [PMID 36215168]; TULP3 (BioGRID) [PMID 33187986]; UNC45A (BioGRID) [PMID 22863883]; USP15 (BioGRID) [PMID 35831314]; VIRMA (BioGRID) [PMID 29507755]; VPS36 (BioGRID) [PMID 22863883]; WDR12 (BioGRID) [PMID 22863883]; XPNPEP3 (IntAct) [PMID 23572552]; ZFHX3 (BioGRID) [PMID 33961781]; ZFPL1 (BioGRID) [PMID 34079125]; ZRANB1 (BioGRID) [PMID 35944360].